Organism: Canis lupus familiaris
Source: Gene Ontology annotations
Aspect: biological process
Evidence codes: IBA biological aspect of ancestor; IEA electronic annotation

Genes annotated directly (2):
- EXOSC8 (exosome component 8): involved in, IEA
- EXOSC3 (exosome component 3): involved in, IEA

Genes annotated directly: involved in, IBA; IEA (5):
EXOSC2, EXOSC9, EXOSC7, EXOSC10, ZCCHC7

GO term: TRAMP-dependent tRNA surveillance pathway
A nuclear tRNA surveillance pathway, dependent on the TRAMP exosome adaptor and the nuclear exosome.
Identifier: GO:0071038
Parent terms: is a nuclear RNA surveillance; is a tRNA surveillance
